Gene list: NDUFA12
Species: Homo sapiens
Database: Enrichr library BioPlex 2017
Set type: proteins that physically interact with the named protein or belong to its complex
Resource: http://bioplex.hms.harvard.edu/

Genes (15):
C3AR1, GALNT6, GDPD5, GPR107, IL1R2, NDUFA13, NDUFA8, NDUFB11, NDUFS3, NDUFS6, NDUFS7, TRMT1, VAPB, YBEY, YIPF3
